# interleukin-1 type II receptor antagonist activity (GO:0045353)

Organism: Mus musculus
Source: miEAA, GO Annotations indirect mature

microRNAs (4):
- mmu-miR-125b-5p
- mmu-miR-351-5p
- mmu-miR-125a-5p
- mmu-miR-670-5p
